PRICKLE3
Homo sapiens, Harmonizome dataset Pathway Commons Protein-Protein Interactions

prickle homolog 3 (Drosophila). LIM domain only 6 is a three LIM domain-containing protein. The LIM domain is a cysteine-rich sequence motif that binds zinc atoms to form a specific protein-binding interface for protein-protein interactions. [provided by RefSeq, Jul 2008] (NCBI Entrez Gene Database, 4007)

Link: http://www.ncbi.nlm.nih.gov/gene/4007
Set type: interacting protein
Association: protein-protein associations from low-throughput or high-throughput protein-protein interaction data
Measurement: association by data aggregation

Genes (70):
A2ML1, ABL1, AIFM1, ANXA1, AZGP1, C1orf35, CCDC85B, CCDC85C, CPVL, CRK, CSNK2A1, CSNK2B, CSTA, CTSD, DDB1, DNAJA1, DOCK7, DVL1, DVL2, DVL3, DYNC1H1, FYN, G3BP1, GDI2, GGCT,
GRB2, KCMF1, LGALS3BP, LRCH2, MCM7, MZT2A, MZT2B, NCK1, NEDD1, NSUN2, PARD3, PCBP1, PPP1CA, PPP1CB, PPP1CC, PPP1R13B, PRICKLE1, PTOV1, PTPN13, RASSF10, RASSF7, RASSF9, RBBP4, S100A14, S100A7,
SAPCD2, SERPINB3, SERPINB4, SMR3B, SPRR2E, SRC, SRRM2, TCOF1, TP53BP2, TRIM29, TUBG1, TUBG2, TUBGCP2, TUBGCP3, TUBGCP4, TUBGCP5, TUBGCP6, UBC, USP9X, VANGL1
